Compound: Bimiralisib
Species: Homo sapiens
Database: Probes & Drugs

Targets (14):
- MAPKAP1 (MAPK associated protein 1): cellular pActivity 6.86
- MLST8 (MTOR associated protein MLST8): cellular pActivity 6.69
- MTOR (mechanistic target of rapamycin kinase): inhibitor; biochemical pActivity 7.21; cellular pActivity 6.95
- PI4KB (phosphatidylinositol 4-kinase beta): biochemical pActivity 4.4
- PIK3C2B (phosphatidylinositol-4-phosphate 3-kinase catalytic subunit type 2 beta): biochemical pActivity 6.09
- PIK3C3 (phosphatidylinositol 3-kinase catalytic subunit type 3): biochemical pActivity 5.86
- PIK3CA (phosphatidylinositol-4,5-bisphosphate 3-kinase catalytic subunit alpha): inhibitor; biochemical pActivity 7.48
- PIK3CB (phosphatidylinositol-4,5-bisphosphate 3-kinase catalytic subunit beta): inhibitor; biochemical pActivity 6.18
- PIK3CD (phosphatidylinositol-4,5-bisphosphate 3-kinase catalytic subunit delta): inhibitor; biochemical pActivity 6.35
- PIK3CG (phosphatidylinositol-4,5-bisphosphate 3-kinase catalytic subunit gamma): inhibitor; biochemical pActivity 6.25
- PIK3R1 (phosphoinositide-3-kinase regulatory subunit 1): biochemical pActivity 7.77
- PRKDC (protein kinase, DNA-activated, catalytic subunit): biochemical pActivity 5.44
- RICTOR (RPTOR independent companion of MTOR complex 2): cellular pActivity 6.86
- RPTOR (regulatory associated protein of MTOR complex 1): cellular pActivity 6.69
